outer CP in ventrolateral prefrontal cortex
Homo sapiens, Harmonizome dataset Allen Brain Atlas Prenatal Human Brain Tissue Gene Expression Profiles

Set type: tissue
Association: gene-tissue associations by differential expression of gene across tissues
Measurement: gene expression by microarray

High expression (1414):
AVL9, SDK1, SCN4A, UBE2QL1, HID1, FDXACB1, PLPPR4, PDILT, ARL15, ZNF418, GRAP2, METAP1, GDAP2, PAGE1, ATCAY, SLC12A3, TMEM200C, SCAF4, CYP27C1, SYT14, PREP, NUP93, TMEM169, MIPEP, LSM14B,
SLC9A1, SH2D4B, FGF5, MYT1L, STRADA, NAGPA, PRXL2A, GALNT2, NCOR1P1, RAB40B, SLC35E4, PIAS4, AKNAD1, ADGRL3, ADD2, LOC643923, ZBTB34, TSPAN14, CUL1, ZNF786, APC2, ERICH1, BAG5, H2BW4P, NPY1R,
TOX3, TIGD3, C15orf40, RNF38, NLRP2, ZSCAN9, KCNK2, DUS2, BTBD19, PTX3, VSTM2L, FOXA3, BLOC1S3, CLRN3, DRAXIN, TRIM8, C12orf43, RNF32-DT, CLDN16, NAV3, CHSY3, INTS12, THRB, B4GALNT2, NOL4L,
NSMCE3, ARPC5, MRRF, ARSK, L3MBTL4, BRME1, RHOU, C9orf78, MED18, CMC2, CLASP1, DNAJA3, GPR161, TAPT1, FASTKD5, AKR7A2P1, TMEM240, PRSS23, LINC01098, TMEM185A, MRM1, NAA40, USP10, ARFGAP2, CTTNBP2NL,
IL15, KLF17, TUBGCP5, PCDHB18P, METTL24, SLC38A7, ADAMTS9, PLK2, UGT1A9, RXYLT1, NCOR1, RNASEH1, CCDC69, PRRT2, ADCY8, FLJ42627, TAF5L, ADAMTSL3, GRIP1, H3Y1, CXXC4, ARL10, KDM2B, CSRP2, USP20,
KCNK9, MYO15A, TCTN2, GPR173, RRN3, RPRM, CPNE8, OVCH2, RPL32P3, PIP4K2B, ZNF581, GLYR1, GFOD3P, NPY5R, CD2, TEPSIN, NRAS, HERC2, ENOX1, SURF6, CTNNBL1, PROM1, SLCO3A1, AP2B1, RXRB,
TIMM22, PGBD1, ZNF473, PELI1, KLK6, PRKAB1, EIF1B, HSD17B7P2, TUBBP6, CSRP1, DENR, ZMAT2, DTX3, ZNF506, UBE3B, CASTOR3P, NR2F2-AS1, SETDB1, SLC5A8, ATRN, LOC645181, TRIM42, KTI12, WDSUB1, PCDHB10,
LINC01102, POU6F1, SPDYC, MYH10, U2AF2, SNIP1, RGPD1, GPR21, RNF24, NPEPPS, EXOC7, ZFP64, DUSP12, TRAF6, ZNF589, SMS, DOP1B, BORCS6, CNIH3, KPNA3, LINC00205, STK32B, TAS2R5, TMEM201, RGS21,
SLC25A46, SLN, PTPRO, KDM4A, CPOX, RCAN1, PWP2, TAL2, KRABD4, TOPBP1, ZMYND19, PM20D1, CAPRIN1, LINC00900, PPP1R15A, CCAR2, HIVEP2, ZNF639, CYB5B, DEPDC5, CNTN3, LOC90784, IWS1, HIRA, ACAT2,
ELOVL6, STAU1, UBE2G1, COTL1, CEP63, CHMP7, ZBTB6, TMEM234, PCSK7, MRPL44, CXCR5, KBTBD7, ITPKC, RBM19, MN1, IKBKG, RUNX1T1, FOXN3-AS2, LOC389705, EIF4A1, ZNF791, MB21D2, MORC2-AS1, RAB40C, THEMIS2,
FAM193A, SRM, POLR3E, PPP1R8, TAF5, EPS8L3, TACC2, TOP3B, ZFP69, GFRA2, TUBB3, PLEKHG5, SLC25A3, PGBD4, ZNF343, SOX12, RNPS1, UBE2Q1, ARHGAP32, ALKBH8, NDST3, SIAH1, BLOC1S4, ZC3H7A, ZMYND11,
TADA1, RNF146, PACS1, GLOD4, TET2, YPEL4, ANKMY2, SUMO1P1, ABCF2, MAPK7, ACTR3B, SAP30BP, LDB2, ZNF282, TMEM62, PDCD11, PPP1R18, CRIPAK, NCOA6, FNIP2, CDC123, DLG2, LOC100133211, LOC202181, EXD3,
TARS2, CDC16, ACOX3, SYMPK, SNRK, FBXO48, ZNF284, CSNK1A1P1, LMO4, ELL2, HARS2, CROCCP2, NSUN2, NHSL1, NSDHL, C1orf159, PRPS2, CRYGS, ZNF333, ZFYVE9, CCDC62, UPF2, PART1, FOXRED2, RBM24,
CCDC117, BZW2, REPS1, ACAP3, NSG2, ZNF3, RHOQP3, ADAMTSL5, PPA2, EEFSEC, FLJ45248, ZNF48, SKP1, CRMP1, DYNC1H1, GRM7, QNG1, PLGLB2, BICD2, ST6GAL1, DPYSL3, FBXL8, MAMLD1, DAAM1, SLC36A2,
KCNJ6, BAAT, CBX3P2, TMEM95, SLK, RAB11A, POU3F1, MARCKSL1, NEDD9, OSBPL2, DNM1P46, MRPL18, SUPT16H, CACNG7, CHST10, SHTN1, LEO1, GNAI1, STX12, LOC728613, UTP18, TMEM65, NUDCD3, SLC4A1AP, FAM32A,
RALGDS, ZNF532, NCAM1-AS1, CNPPD1, LOC148413, MAN1C1, NCOA1, SEMA6C, MICU1, MYBPHL, ACTR3BP2, EIF4ENIF1, MMP11, PAOX, FRMD4B, SOCS4, EML1, LYPLA2, SEMA4B, NMNAT2, PDAP1, PCDHB13, DDX10P2, BTAF1, CNNM2,
C8A, CTTN, ISG20L2, HSD17B7, CCM2, CAMKK2, CYRIA, FSTL5, METRNL, SGCG, ZFYVE1, NDUFS2, GTF2E2, ZNF629, BCL6, RPAP1, CCT6A, GOLGA7B, UBR4, CLDN25, VPS53, TM6SF1, LIMCH1, LNX1, FSD1L,
EIF4A1P4, CLDN1, ACTR8, DGCR5, ZBTB49, FLII, TTLL1, RAB7A, CNBD2, CCDC42, LINC00852, GALNS, CCBE1, EFR3B, SHLD2, NGRN, KCTD11, RABGAP1L, MAP7D1, MFHAS1, SAT2, DPP6, ZSWIM6, FHIP2A, SNAI2,
BAK1, PTCHD4, MTCL2, PSMD2, PIP4K2A, NDUFA10, BCL9L, MBD5, LOC100131471, TCERG1, MTOR, SLC61A1, MARK3, PDXDC1, HPF1, ZNF609, MTFR1, PPP1R14C, CHST11, PIM2, PRPF3, C17orf58, NEUROG2, MAN1A2, C17orf100,
CHRND, OPN1LW, DCLRE1B, TKTL2, BECN1, KCNV1, AKR1C4, LINC01556, MACO1, SLBP, SEPHS2, RASGEF1C, SLC19A2, NCR3, LINC00265, MIP, AP1AR, IGSF3, KAT14, SLC39A7, WDR82, CBLN2, CSNK1G1, NIPSNAP1, ITGA9,
RAD51D, TRMT61B, SYBU, HNRNPAB, CEP89, LINC02145, EXOSC10, PSMC5, CRACD, MED8, TRA2A, H2BW2, ZNF146, IFFO1, SNHG17, STXBP6, SELENOS, IMPDH1, RTN1, NHLRC1, GPR85, SUGP2, ZNF407-AS1, BZW1, ARMCX6,
HDGFL2, BOD1, WDR20, DNMT1, COIL, PCDH10, RRAS2, WWC1, GALE, LINC00294, KLK2, LOC100133299, USP32P1, NOMO2, PHYH, PLA2G6, LOC442517, ZBTB45, MAPT, C1QTNF9B, DYNLRB1, LRIF1, MYO16, POGK, ALKBH3,
ZNF827, EXTL3, DSTNP3, PRRC1, TAOK3, YRDC, ZNF792, GREM2, ZNF239, INTS4, CYP2D7, GNLY, PI4K2A, ZNRF1, MINDY3, SIRT7, CCDC137, TMEFF1, MORF4L2, CHN2, ZNF706, LRRC3, MROH2A, KLHL14, CNOT4,
ZNF667, GAREM1, CADM4, PRSS36, DENND6B, DIP2A, SRSF2, SYNE1, FKBP1A, FDFT1, AKAP8L, EVPL, NCBP3, PWP1, CHRNA10, IRS2, SUMO1, SLC35C1, UBE2Q2, TERF2, MGC27345, ZNF134, AP4B1, UBE2R2, ZSCAN25,
KAT5, MKNK1, FN3KRP, AFF3, DRC4, ABL2, LOC283788, ZNF569, IZUMO1R, PSORS1C1, ZNF70, FBXO30, LOC729317, LOC100287590, CCDC90B, TSSC4, ARCN1, ABCG1, PICSAR, ACVR1B, TASP1, SLC27A6, PGS1, MCTP1, EPS15L1,
INO80, PPP1R7, LOC388882, SCYL1, COQ3, TNP1, PIKFYVE, PITRM1, BTNL2, ARHGEF18, OSBP2, NAA60, AP5Z1, YBX3, IL7, TNR, CAMKK1, GAPDHS, POU3F3, GARS1, ZPR1, SPIRE2, TUBB, OR9Q1, SEBOX,
COCH, MRFAP1L1, POLR1A, ZNF18, LRRFIP2, GAK, SLC25A19, AP1M1, SUDS3, CIBAR1, ADO, TCEANC, RMC1, FSCN2, XRN2, HDLBP, LOC284242, VPS39, TCP1, CAP1, SH3GL3, APBA2, KIR2DL4, ZNF283, RSAD1,
LONP1, ZNF804B, CAV2, LOC145783, CACNA2D1, ZNF23, TRPV5, VAPB, OBSCN-AS1, GOLT1B, TBC1D25, MAP6D1, COLGALT2, ZSCAN16, RAB11B, FAM13A, GTF2IRD1, ZFYVE19, SLC11A2, MTARC1, POP4, NGDN, PSMA5, ANO4, HPS6,
PSME3IP1, CCDC136, RAF1, SKIC2, RPLP0, KIF16B, JOSD1, BCAR1, BCL3, STMN1, RBMXL1, ZNF749, LOC646938, CAPN5, EDC3, PARP2, KMT2C, SERTAD2, SART3, MON1A, RPS6KC1, TNNI3K, SARS1, ZNF565, HOXC6,
FZD4, RASA3, PIK3C2B, HCCS, LRIG2, AHSA1, TRAPPC12, CSMD3, DPY19L3, SLITRK5, RNF145, ATIC, ST3GAL3, ANKRD27, SEPTIN3, CAPN1, B4GALT7, PRKRIP1, ITCH, PEX14, MIR4453HG, STAG3L2, SAMD8, ZZEF1, ANKRD46,
KLHL4, TMC2, FAM171A2, SLC35B3, LOC100286895, POF1B, KLF7, LNX2, SLC1A1, FZD9, POLR3F, MDGA1, C10orf88, EPC2, PCGF3, POLR3D, LBP, PABPN1, ERCC3, ALKBH4, PDXDC2P, UBE2J2, TMEM44, WNK3, LPAR2,
VASH2, IPO7, TRPA1, AKIRIN2, FAM131B, EXO5, SDHAF2, CLCN4, OR1S2, LILRA4, ZC3H13, TLE3, CHFR, ANKLE2, PPY2P, TPM3P9, GUCY1A2, OR2T2, GZMK, HTRA4, LINC01547, ARFGAP3, SPDYE2B, CUTC, KEAP1,
SYT4, RRP12, SLC30A9, ZNRF2, M6PR, PSMC1P4, ARMCX1, L3MBTL3, LINC00999, GPN3, ZNF225, NPY2R, MTFR1L, NELL2, MPPED1, HECTD1, LOC100130987, TMEM192, ZNF19, SPATS2, EBAG9, SOSTDC1, YAE1, KLHDC4, JRKL,
CCDC158, SNAP25, MAP3K14, PMS2P5, PCDHB8, ADH4, NR1I2, MPP3, NDUFAF5, NTMT1, LDB1, ACTRT1, FUT2, EARS2, B3GALT6, MLLT3, MAPKAPK5-AS1, UBP1, MAGEA8, BID, PSMC1P9, BHLHA15, MARCHF4, RPL7L1, ELAVL3,
AGAP4, GTF2F1, HDAC9, ARRB1, LOC100294391, RBFOX2, PPM1G, GPATCH1, RNF25, CACNB3, CSGALNACT2, SLC39A6, KARS1, ZNF839, NUDT10, PRECSIT, NAV2, KATNIP, TTF1, MZF1, LRP11, HIP1R, CENPBD1P, PRRG2, RNF5,
NDEL1, PSMD11, RBM26, FH, SEC16A, OR2D2, ARHGAP15, SLC22A20P, NXPE3, MFSD6, POTED, CNKSR2, TCP1P3, FAM114A2, ODF1, ZNF682, UBQLN4, MRGBP, CCT8, KCTD5, SRGAP1, PNPLA3, SERPINA4, AHCTF1, LOC642661,
CHKB, WDR45, ZBTB7C, PYM1, VPS52, EIF2B1, AKAP7, GRB2, MED10, ACTG1P4, LUC7L, PDE3B, STIP1, EGR3, HCG9, GIT1, SPEN, CNTN1, MFSD6L, OR10H3, ANKRD17, F2RL1, PTPRU, MAPK12, EIF4H,
ACTL6B, SETD4, FAT2, FBXL6, UXS1, KCTD14, COP1, AKAP17A, HMGCR, PAFAH1B3, MTF1, C2orf81, CIBAR1P2, ZNF611, GDI2, OXA1L, GSK3A, CAMK1D, FLCN, ZNF514, MATCAP1, CALM1, CEP170P1, PPP1R2B, CKAP5,
ANKS3, ATN1, H1-6, WNT2, MED19, TSC1, EDC4, CTAGE10P, SLC29A4P1, FBXO46, LOC646999, PLPP6, LINC01128, TNPO3, PTPRN2, FGF12, SPATA2, EGLN1, ADAM19, HNRNPA2B1, DCTN3, RORB, PSME4, CCR2, TSEN2,
TFE3, TOP2B, OGG1, SLA, NECTIN3, FTO, RAP1GDS1, PDZD7, UBN1, ABI2, MPI, LOC440434, KHDC4, FLAD1, ALKBH1, NOL4, ESPNL, TOR1A, PTPN1, MAPRE3, DENND4A, ADCK1, RNF113A, YES1, BRSK2,
ALOX15B, CCT6A2P, VPS33B, USH1G, AGO4, RNF19B, PRM2, OR52N2, GGA3, ZGLP1, CLK2P1, DCAF4L2, ICE1, MGAT1, MRI1, PPP2R2D, IMMT, CLLU1, ZDHHC13, IDH1, RIPPLY2, GABRA4, ZGRF1, TERT, STX7,
C22orf31, LINC00421, CAV1, PHETA1, AKR1C6P, MSL3, KRT17, COPS3, PCDHB9, FRMD5, LOC100129484, C6orf47, VMA22, RBM27, RRAGD, SMPD3, DCTN2, TRIM36, SNUPN, KRTAP22-1, PRRG3, ERLEC1P1, CSNK2A3, RTF1, DPYSL2,
MIEN1, MOK, F8A1, EMID1, MAGI3, ABRAXAS2, UNC50, SMARCAL1, PHACTR4, TRIR, ADARB1, TG, DACT1, CLN3, RFXAP, NFATC2IP, TBX22, RUFY3, MSANTD3, PLEKHO1, ZDHHC9, TRIM11, UST, ARIH1, CSK,
SBNO1, KLHL23, LOC100288893, TRIM46, MPV17L2, MARK4, ME2, DOCK9, ATP1A3, NRBP2, MACROD2, MPHOSPH10, RHOBTB2, SEC22C, AKAP4, JPT1, TSPAN18, OR3A1, WWP2, IGFBP2, CLTA, NOX5, KBTBD2, LOC100128816, AFG3L1P,
LOC344382, OR1L4, RASGRP4, FEZ1, EXOC3, ZNF830, BRPF3, DLGAP1, PANK1, TLNRD1, ZNF542P, MANEAL, WDPCP, FLRT2, ZNF408, ALG9, EHMT1, FURIN, MASP2, ZNF137P, MSL3B, FAM187B, ADCY2, ZNF500, SERPINE3,
NARF, ATXN2, CRKL, SSC5D, SCAPER, PALM3, DSTN, MAD2L1BP, ARMC1, CLIP1, CSRNP2, PRPSAP2, ALG10B, ZDHHC6, TAS2R30, PIK3CD, MAP3K4, MISO1, ASXL1, RAB39A, ACTL7B, TWNK, CNTN4, DDX49, INO80D,
ANKRD34B, C6orf141, WDR70, ME3, KBTBD8, LOC644852, CSNK1A1, RND1, MUS81, BRCC3, PSD, FNDC11, PTPN2, SYCN, USP11, GSPT2, PRR13P3, PPP3CC, TBCEL, STMN2, FAM50A, DIP2C, RSKR, ATP5F1A, SMG8,
ENDOG, SQLE, RBM48, ATMIN, TESK1, NXF1, BTBD1, NOAZFP, CLASRP, CYP21A2, NCOA4, TSC22D1, VDAC3, EP400, UBALD1, TMEM39B, EFL1, ANKRD16, SIN3B, ABCC5, PGBD5, LGALS13, NPRL3, SRR, BMP2,
SMARCA2, XXYLT1, P2RY11, BMP1, SLC35E2B, ZNF653, SPNS1, BLMH, MAP4K4, GUSBP1, LRRC61, CSNK2A2, USP22, BAIAP2-DT, MTERF2, TRIM3, RUNDC3A, RXFP1, LRRC8E, APBB3, TBL3, FAM170A, LOC100287015, PTPN23, VTA1,
TTC17, SNAPC5, PFAS, DYNC1I1, MTCL3, RPUSD4, OR8D2, ZNF821, PGD, MAP2K7, SLC22A14, KMT2B, SLC23A2, KDM4B, TAF11, CYGB, ZNF300, FBXO45, AMER2, GNAO1-AS1, EPHA6, ZNF285, DFFB, TMEM9B, FAM161B,
VSTM2B, GNAZ, ZNF507, CREB3, BTNL9, KHDRBS3, DHX37, SUN5, RBM6, ATF7IP, SAMHD1, EIF2B4, KYNU, DLGAP4, ARHGEF3, ARL14, STAU2, MMAB, GTPBP4, UBE4A, UEVLD, PABPC3, TNFRSF21, STRADB, PTCD1,
USP27X, PHF2, ADPRS, DAPK3, POLR1D, LOC284825, VIPAS39, NCLN, DHRS12, CWC25, TRUB2, PHRF1, GMEB2, RRN3P1, ACAT1, VARS1, SEPTIN7P2, PCDHB11, MEP1A, SEMA4C, ARPC3P3, LMBR1L, ZNF584, GPATCH2L, SH2B1,
FBXL18, WBP11P1, TTI1, QDPR, EXOC3-AS1, YWHAG, RRS1, OR7D2, TCEAL4, NCK2, TTC28, IL1R2, TOMM20, CCDC73, SCAMP1, TUBGCP2, FNDC1, LACC1, LCE3B, DKFZP586I1420, LRRTM1, GLRA2, AHDC1, MMEL1, PRTG,
DDX19B, DOHH, XPO6, DDX31, ZNF622, SSU72P1, LRFN2, DDX23, SLC7A6, IMP3, HINFP, PA2G4, ATF4, RBMXL3, TMEM71, TADA2B, SUN2, TMEM115, PNPLA7, TOMM40L, ANAPC1P1, CERS1, LRRC47, OR2D3, TUBB4A,
ZFP30, PAPSS1, GFOD2, LY9, TIMM17A, OR56A5, AGO2, CAV3, LOC643797, C9orf40, LY6S-AS1, NRIP1, CNOT10, PML, ZNF45, CABYR, RHOV, APCS, SF3B2, BRD4, CYP2R1, DNAH1, PSPC1, GOT2, GRAMD1A,
KDM4D, CTDSPL, DHX30, KCNQ5, CENPO, EXOSC2, KBTBD4, WDR47, CYTH1, EPS8, KLHL26, NSUN6, LINC00339, TUBB7P, WBP11, GNAQ, LINC01061, PREB, NFE2L1, DTX4, PRKAB2, FCHO1, CTF1, ZNF304, ZGPAT,
VLDLR-AS1, ACKR2, TMEM127, PCDH11X, MGRN1, KREMEN1, TP53BP1, CHD8, RABIF, SLC35F2, CWF19L1, CAMSAP1, MRPS30, TTL

Low expression (206):
C3, EML4, SPP1, NPTX2, DLC1, SORD, CX3CR1, SVIP, PAICS, FCGR1A, FAM162A, SAPCD2, ANXA4, ADRB2, GMFG, CRNDE, FNDC3B, MNDA, TMTC4, GPR34, TMT1A, FCGR3A, NMI, AIF1, STARD13,
TEX9, PIMREG, FANCM, FCGR1BP, FKBP14, KANK1, HCLS1, IL17RB, ARHGEF37, GRAMD1C, IFI27L1, P2RX4, CSF1R, ELP4, RAB37, LCP1, IFI27L2, CFAP300, MT1H, TP53TG1, RPGR, LOC100131564, GOLPH3L, DNAJC24, BTG2,
POLR2M, PDE11A, SNX13, SRGN, GINM1, TST, RHBDF2, HLA-E, DOCK1, VSIG4, FOLR2, ARHGAP22, RADX, NAA16, C3AR1, LAPTM5, RAC2, LST1, KDSR, WWOX, CRYBB1, H2AJ, ECHDC2, SCLT1, PAG1,
CD300A, HLA-DRA, RASGRP1, PDIA5, MITF, NEXN, ITGAV, ANKRD20A9P, PIAS2, TLR7, LXN, WFDC3, USP16, C1QB, UHRF1, ALOX5AP, CDKN1A, CYBB, STOX1, HSDL2, EPCIP, RGCC, HERC2P4, CD74, B2M,
FAM111A, MT1G, MAGT1, IFI16, PPP1R14A, ANXA7, KLRC2, OR8B8, PARD3B, LY86, FST, STAT4, LRP10, ADD3, TRIM14, SFXN5, SUCNR1, P2RX7, CEP112, CD53, CENPK, BHLHE41, CASP4, MOB3B, SLC25A43,
IL1B, IL17RA, ANKRD9, METTL15, WDFY4, ITGA6, ETS1, SLC18B1, EID3, CEBPD, COL8A2, IMMP1L, USP18, EEA1, RFX4, SPC25, ACADSB, COL9A1, GGACT, VAMP8, ZNF157, SLCO2B1, UQCRB, DLG1, GBP4,
HLA-H, SOCS1, KRT18, SNTG1, CTDSP1, RGS10, IGFBP4, PEX19, LY96, MT1L, P2RY12, CCDC8, CCNB2, OMG, SND1-IT1, TMEM45A, HLA-B, KANSL1L, ARSG, WASF3, APOC2, CYBA, OVOS1P, CLTRN, PLEKHA7,
IMPA2, MAP7D3, PRKCD, DYNLRB2, SLCO1C1, MT2A, TESC, MID2, CTSH, CLIC1, RAD54L, DSP, TYROBP, GYG1, PABPC4L, TLE1, KLRC1, MBNL3, HLA-G, DRC10, C1orf54, SLC30A5, EVI2A, EMILIN2, EYA1,
MT1X, SLC9A9, DEF6, MYOZ2, RASAL3, NOSTRIN
